Organism: Gallus gallus
Source: Gene Ontology annotations
Aspect: biological process
Evidence codes: IEA electronic annotation

Genes annotated directly (1):
- SLC1A1 (solute carrier family 1 member 1): involved in, IEA

Further genes annotated to more specific terms (2):
- MFSD12 (major facilitator superfamily domain containing 12)
- SLC1A2 (solute carrier family 1 member 2)

GO term: L-cysteine transport
The directed movement of L-cysteine into, out of or within a cell, or between cells, by means of some agent such as a transporter or pore.
Identifier: GO:0042883
Parent terms: is a sulfur amino acid transport; is a neutral amino acid transport; is a L-amino acid transport
Child terms with annotated genes: L-cysteine transmembrane transport (3)
